# RO-145974

Organism: Homo sapiens
Source: Probes & Drugs

Targets (16):
- GABRA1 (gamma-aminobutyric acid type A receptor subunit alpha1): biochemical pActivity 8.14
- GABRA2 (gamma-aminobutyric acid type A receptor subunit alpha2): biochemical pActivity 8.2
- GABRA3 (gamma-aminobutyric acid type A receptor subunit alpha3): biochemical pActivity 8.2
- GABRA4 (gamma-aminobutyric acid type A receptor subunit alpha4): biochemical pActivity 8.2
- GABRA5 (gamma-aminobutyric acid type A receptor subunit alpha5): biochemical pActivity 8.2
- GABRA6 (gamma-aminobutyric acid type A receptor subunit alpha6): biochemical pActivity 8.2
- GABRB1 (gamma-aminobutyric acid type A receptor subunit beta1): biochemical pActivity 8.2
- GABRB2 (gamma-aminobutyric acid type A receptor subunit beta2): biochemical pActivity 8.2
- GABRB3 (gamma-aminobutyric acid type A receptor subunit beta3): biochemical pActivity 8.14
- GABRD (gamma-aminobutyric acid type A receptor subunit delta): biochemical pActivity 8.2
- GABRE (gamma-aminobutyric acid type A receptor subunit epsilon): biochemical pActivity 8.2
- GABRG1 (gamma-aminobutyric acid type A receptor subunit gamma1): biochemical pActivity 8.2
- GABRG2 (gamma-aminobutyric acid type A receptor subunit gamma2): biochemical pActivity 8.14
- GABRG3 (gamma-aminobutyric acid type A receptor subunit gamma3): biochemical pActivity 8.2
- GABRP (gamma-aminobutyric acid type A receptor subunit pi): biochemical pActivity 8.2
- GABRQ (gamma-aminobutyric acid type A receptor subunit theta): biochemical pActivity 8.2
